Ganglioside GD3 (d18:0/25:0)
Homo sapiens, Harmonizome dataset HMDB Metabolites of Enzymes

Link: http://www.hmdb.ca/metabolites/HMDB11868
Set type: metabolite
Association: protein-metabolite associations by manual literature curation
Measurement: association by literature curation

Genes (39):
- PIGA (phosphatidylinositol glycan anchor biosynthesis class A)
- PIGF (phosphatidylinositol glycan anchor biosynthesis class F)
- PIGL (phosphatidylinositol glycan anchor biosynthesis class L)
- GLTP (glycolipid transfer protein)
- GLTPD2 (glycolipid transfer protein domain containing 2)
- GBA2 (glucosylceramidase beta 2)
- GPAA1 (glycosylphosphatidylinositol anchor attachment 1)
- GM2A (ganglioside GM2 activator)
- PIGY (phosphatidylinositol glycan anchor biosynthesis class Y)
- GBGT1 (globoside alpha-1,3-N-acetylgalactosaminyltransferase 1 (FORS blood group))
- PIGP (phosphatidylinositol glycan anchor biosynthesis class P)
- PIGU (phosphatidylinositol glycan anchor biosynthesis class U)
- PIGT (phosphatidylinositol glycan anchor biosynthesis class T)
- PIGS (phosphatidylinositol glycan anchor biosynthesis class S)
- CD1D (CD1d molecule)
- PIGK (phosphatidylinositol glycan anchor biosynthesis class K)
- PIGV (phosphatidylinositol glycan anchor biosynthesis class V)
- CD1E (CD1e molecule)
- PIGB (phosphatidylinositol glycan anchor biosynthesis class B)
- CD1A (CD1a molecule)
- PIGW (phosphatidylinositol glycan anchor biosynthesis class W)
- CD1C (CD1c molecule)
- PLEKHA8 (pleckstrin homology domain containing A8)
- CPTP (ceramide-1-phosphate transfer protein)
- LBP (lipopolysaccharide binding protein)
- PIGO (phosphatidylinositol glycan anchor biosynthesis class O)
- PIGX (phosphatidylinositol glycan anchor biosynthesis class X)
- PIGM (phosphatidylinositol glycan anchor biosynthesis class M)
- PIGZ (phosphatidylinositol glycan anchor biosynthesis class Z (Gwada blood group))
- B3GALT5 (beta-1,3-galactosyltransferase 5)
- PIGQ (phosphatidylinositol glycan anchor biosynthesis class Q)
- B3GNT5 (UDP-GlcNAc:betaGal beta-1,3-N-acetylglucosaminyltransferase 5)
- PIGH (phosphatidylinositol glycan anchor biosynthesis class H)
- CD1B (CD1b molecule)
- PIGG (phosphatidylinositol glycan anchor biosynthesis class G (EMM blood group))
- PIGC (phosphatidylinositol glycan anchor biosynthesis class C)
- NPC2 (NPC intracellular cholesterol transporter 2)
- PLEKHA8P1 (pleckstrin homology domain containing A8 pseudogene 1)
- PIGN (phosphatidylinositol glycan anchor biosynthesis class N)
